Organism: Nakaseomyces glabratus CBS 138
Source: Gene Ontology annotations
Aspect: molecular function
Evidence codes: IEA electronic annotation

Genes annotated directly (1):
- HSP31 (HSP31): enables, IEA

GO term: glyoxalase III activity
Catalysis of the reaction: methylglyoxal + H2O = D-lactate.
Identifier: GO:0019172
Synonyms: (R)-lactate hydro-lyase; D-lactate dehydratase
Parent terms: is a hydro-lyase activity
